Gene list: abnormal outer ear morphology
Species: Mus musculus (genes given as human orthologs)
Database: Harmonizome dataset MPO Gene-Phenotype Associations
Description: any structural anomaly of any components of the auricles or external acoustic meatus (Mammalian Phenotype Ontology, MP_0002177)
Link: http://www.informatics.jax.org/searches/Phat.cgi?id=MP:0002177
Set type: phenotype
Association: gene-phenotype associations from phenotyping studies of knockout mice
Measurement: association by various assays depending on phenotype

Genes (94):
- EGFR (epidermal growth factor receptor)
- HOXA1 (homeobox A1)
- TCOF1 (treacle ribosome biogenesis factor 1)
- SF3B2 (splicing factor 3b subunit 2)
- GSC (goosecoid homeobox)
- HPS5 (HPS5 biogenesis of lysosomal organelles complex 2 subunit 2)
- FOXP3 (forkhead box P3)
- EYA1 (EYA transcriptional coactivator and phosphatase 1)
- EDARADD (EDAR associated via death domain)
- PLAU (plasminogen activator, urokinase)
- FREM2 (FRAS1 related extracellular matrix 2)
- JAK1 (Janus kinase 1)
- LMNA (lamin A/C)
- ACHE (acetylcholinesterase (Yt blood group))
- CHUK (component of inhibitor of nuclear factor kappa B kinase complex)
- FLG (filaggrin)
- OCA2 (OCA2 melanosomal transmembrane protein)
- DLX5 (distal-less homeobox 5)
- GLI3 (GLI family zinc finger 3)
- EDNRA (endothelin receptor type A)
- DDR1 (discoidin domain receptor tyrosine kinase 1)
- HPS1 (HPS1 biogenesis of lysosomal organelles complex 3 subunit 1)
- TBX1 (T-box transcription factor 1)
- KMT2A (lysine methyltransferase 2A)
- TSHZ1 (teashirt zinc finger homeobox 1)
- MYO5A (myosin VA)
- CHD7 (chromodomain helicase DNA binding protein 7)
- MSX2 (msh homeobox 2)
- TWIST2 (twist family bHLH transcription factor 2)
- KAT6B (lysine acetyltransferase 6B)
- BMP5 (bone morphogenetic protein 5)
- TCF15 (transcription factor 15)
- HOXA2 (homeobox A2)
- KITLG (KIT ligand)
- CTSV (cathepsin V)
- TYRP1 (tyrosinase related protein 1)
- EIF3C (eukaryotic translation initiation factor 3 subunit C)
- COL1A1 (collagen type I alpha 1 chain)
- WNT5A (Wnt family member 5A)
- LRP6 (LDL receptor related protein 6)
- TBX15 (T-box transcription factor 15)
- GNAQ (G protein subunit alpha q)
- SPTBN1 (spectrin beta, non-erythrocytic 1)
- TWSG1 (twisted gastrulation BMP signaling modulator 1)
- IDUA (alpha-L-iduronidase)
- EDN1 (endothelin 1)
- IRF6 (interferon regulatory factor 6)
- CHRD (chordin)
- LAMC2 (laminin subunit gamma 2)
- ACD (ACD shelterin complex subunit and telomerase recruitment factor)
- PBX1 (PBX homeobox 1)
- BCL2 (BCL2 apoptosis regulator)
- CISD2 (CDGSH iron sulfur domain 2)
- CDO1 (cysteine dioxygenase type 1)
- KRT10 (keratin 10)
- MC1R (melanocortin 1 receptor)
- HTT (huntingtin)
- PAX8 (paired box 8)
- POLH (DNA polymerase eta)
- KRT2 (keratin 2)
- CBL (Cbl proto-oncogene)
- AP3B1 (adaptor related protein complex 3 subunit beta 1)
- LYST (lysosomal trafficking regulator)
- PSTPIP2 (proline-serine-threonine phosphatase interacting protein 2)
- FOXP2 (forkhead box P2)
- HPS4 (HPS4 biogenesis of lysosomal organelles complex 3 subunit 2)
- HMX1 (H6 family homeobox 1)
- CRKL (CRK like proto-oncogene, adaptor protein)
- HOXA5 (homeobox A5)
- FGFR1 (fibroblast growth factor receptor 1)
- HMGA2 (high mobility group AT-hook 2)
- NCOA3 (nuclear receptor coactivator 3)
- ECE1 (endothelin converting enzyme 1)
- FOXI3 (forkhead box I3)
- TFAP2A (transcription factor AP-2 alpha)
- KIT (KIT proto-oncogene, receptor tyrosine kinase)
- GNA11 (G protein subunit alpha 11)
- HPS6 (HPS6 biogenesis of lysosomal organelles complex 2 subunit 3)
- FBXO11 (F-box protein 11)
- RPL27A (ribosomal protein L27a)
- SLC24A5 (solute carrier family 24 member 5)
- PRRX1 (paired related homeobox 1)
- NDST1 (N-deacetylase and N-sulfotransferase 1)
- MMP14 (matrix metallopeptidase 14)
- ZIC3 (Zic family zinc finger 3)
- HIC1 (HIC ZBTB transcriptional repressor 1)
- FGF10 (fibroblast growth factor 10)
- BLOC1S3 (biogenesis of lysosomal organelles complex 1 subunit 3)
- PAX6 (paired box 6)
- PGAP1 (post-GPI attachment to proteins inositol deacylase 1)
- MITF (melanocyte inducing transcription factor)
- GNAS (GNAS complex locus)
- SFN (stratifin)
- PRKRA (protein activator of interferon induced protein kinase EIF2AK2)
